Disease: familial Alzheimer-like prion disease
Species: Homo sapiens
Database: GenCC gene-disease validity submissions
Identifier: MONDO:0017233

Genes (1):
- PRNP (prion protein (Kanno blood group)): supportive (autosomal dominant, Orphanet) PMID:21416485
